# Basement membrane cell, Brain

Organism: Mus musculus
Source: CellMarker 2.0
Tissue: Brain
Condition: normal

Marker genes (1):
- Col4a2 (collagen, type IV, alpha 2): experiment (PMID 32183562)

Papers: Reducing Hypermuscularization of the Transitional Segment Between Arterioles and Capillaries Protects Against Spontaneous Intracerebral Hemorrhage. Circulation 2020 (PMID 32183562)
